Transcription factor: ZBTB14 (zinc finger and BTB domain containing 14)
Species: Homo sapiens
Database: ChEA3 tissue library, hematopoietic
Content: genes co-expressed with the factor in samples of this tissue

Co-expressed genes (300):
OR8B1P, CSNK1A1L, OR7E11P, OR7E5P, MLNR, AC078899.4, AGTR1, RNF32, DHFRP2, RP11-123N4.4, H4C7, CTSLP8, CTSLP6, IGSF5, AC009491.1, RP11-134G8.2, SIDT2, AC138623.1, PIR, DHRS7B, RP11-90K18.1, RP11-807C20.2, CASKP1, RP11-300D11.3, FAM50B,
RP11-402G3.4, CTSLP1, HNRNPA2B1, AC151960.1, RP11-814M22.2, OR52B6, MTND4LP14, ICA1, SHLD2P2, GS1-410F4.5, AC079776.6, ARB2A, RP11-107C16.2, SNX18P12, ANP32A, ZNF582, PDE7A, AC006116.20, MTND3P22, RP11-635N19.2, TMEM121B, RP11-366L18.1, HNRNPD, DUX4L28, SDHCP3,
KRABD1, ATP7A, MTND4LP24, CCNT2, MBD2, RP11-803B1.2, CDCA2, H3-3A, RP5-891H21.5, SCRN1, MTCO3P42, DEK, AC125238.2, SNX18P8, RP1-164L12.1, TMEM43, STXBP3, ABCF2P2, RP11-702H23.2, TAF15, RP11-727A23.1, RP11-546B8.1, HSDL1, RP11-545J16.1, MLLT10P1,
TRUB1, DUSP3, ZC3H13, HNRNPUL2, AC073900.4, MLLT10P2, RPSAP72, SMARCC1, RAB7A, RP11-184I16.3, DOCK3, LDHB, SRSF8, C4orf33, RP11-545M17.3, ZNF420, SNHG28, NDUFS5P5, OR52N5, DCTN2, AF146191.6, YWHAEP2, LA16C-306E5.2, TAS2R62P, NDUFAF4P2,
CTC-326K19.6, RP11-63A23.2, RPL5P7, CTDSPL2, AC018865.11, RP11-173A8.2, HNRNPH3, RPS4XP7, RP11-443B9.1, MESTP1, DDX17, CANX, CDC25C, RP11-1212A22.7, SMC2, TFDP1, MTRNR2L1, KCNA3, OR2AT1P, RAD51AP1, AC083899.3, HHATL, HNRNPA3, KIF2A, RP11-269M20.1,
RP11-206F17.2, RP11-68I18.2, UHMK1, AL513412.1, MRPL1, LNPEP, OR7E109P, BTF3P14, RP11-655M14.4, MTND2P9, MKRN5P, SNX18P25, SPATA2L, BRWD3, SEC31B, RP11-72K17.2, FAT2, CYP2T1P, LEMD3, KRT8P39, MTND5P31, ZNF616, AC018755.16, RPL35AP, BTK,
MINDY1, HMGN1P26, RP13-93L13.1, ACTR2, HFM1, FKBP5, CUTC, HMMR, CTD-2015H6.2, KHDRBS1, EFCAB7, IMMP2L, CYP4F24P, IL17RB, PNN, ZNF239, SP1, MT-ND6, CSDE1, RP11-83M16.3, MALRD1, SUPT4H1, WDR88, ORMDL3, EIF4HP1,
TPT1, XXCOS-LUCA11.5, TRPC3, AC018693.5, RP11-603J24.9, SRSF1, MTRNR2L12, COX5BP6, RP4-724P12.1, RPL18AP2, SERBP1, U2SURP, KIF20A, RAB33A, NAA50, DDX46, PDPR, NCEH1, PDCD10, RP11-83J16.3, ARF3, RP11-337A23.5, RAB2A, UQCRBP1, POMZP3,
GCNT1P3, ARHGAP35, RP11-252A24.8, HNRNPA1, INTS4P2, GSK3B, RP11-885L14.1, NUCLEOLIN, IKZF2, SRSF5, CIMIP6, CDK6, YBX1, JPT2, ZFPM1, UOX, ALAD, MTRNR2L8, MSN, SNX18P10, LMO2, ICE1, RP11-385D13.1, RPL22, TRIAP1,
MRPL50, G3BP1, HNRNPK, GHRL, TM9SF3, PLXNC1, FOXD4L1, EEF1GP8, RP11-797H7.1, GAR1, RP5-1028K7.3, CAPSL, RBM12B, DPPA5P1, HSP90B1, SIGLEC26P, RP3-329A5.1, RP1-249H1.3, ODC1, KDM1A, AVPI1, TMPPE, FAM149B1, TMEM255A, DLGAP5,
RP11-507K12.1, TOX, RABGAP1L, MTHFSD, ZBTB41, RP5-937E21.1, SMG6, CCT6A2P, MCU, MAX, RPL6, NDUFA3P3, COX5BP8, GTF2I, SLC30A9, SAFB, RHOA, HNRNPM, PABIR1, KLHL11, HCN3, UBN2, RP11-392O18.2, B3GNT2, WBP11,
RP11-434D2.9, FOXO4, CMAS, STIMATE-MUSTN1, MIS18BP1, MTND1P22, ARL2BP, SPOPL, BCLAF1, RP11-512M8.5, TRIP12, GPS2P1, ZNF182, SNX18P2, CEBPZ, ERI2, RP5-864K19.6, MTPN, RP11-218F4.2, DYNLL2, ASPM, ALDH18A1, CTB-55P19.1, KBTBD8, KIF22
